GO term: intra-Golgi vesicle-mediated transport
Species: Candidozyma auris
Database: Gene Ontology annotations
Description: The directed movement of substances within the Golgi, mediated by small transport vesicles. These either fuse with the cis-Golgi or with each other to form the membrane stacks known as the cis-Golgi reticulum (network).
Identifier: GO:0006891
Synonyms: intra-Golgi transport
Parent terms: is a Golgi vesicle transport
Child terms with annotated genes: retrograde transport, vesicle recycling within Golgi (1)
Aspect: biological process
Evidence codes: IEA electronic annotation

Genes annotated directly: acts upstream of or within, IEA (4):
CJI97_004897, CJI97_003250, CJI97_000207, B9J08_000204

Further genes annotated to more specific terms (1):
B9J08_000317
